GO term: Delta24(24-1) sterol reductase activity
Species: Canis lupus familiaris
Database: Gene Ontology annotations
Description: Catalysis of the reaction: ergosterol + NADP+ = ergosta-5,7,22,24(24(1))-tetraen-3beta-ol + H+ + NADPH.
Identifier: GO:0000246
Synonyms: D24(24-1)-sterol reductase activity; sterol delta-24(28) methylene reductase activity; sterol delta-24(28) reductase activity
Parent terms: is a oxidoreductase activity, acting on the CH-CH group of donors, NAD or NADP as acceptor
Aspect: molecular function
Evidence codes: IBA biological aspect of ancestor; IEA electronic annotation

Genes annotated directly (1):
- DHCR24 (24-dehydrocholesterol reductase): enables, IBA; IEA
